abolished protein localization to chromatin at boundary element IRC1L
Schizosaccharomyces pombe, PomBase single-locus phenotype annotations

A cell phenotype observed in the vegetative growth phase of the life cycle in which the localization of a protein to chromatin at the IRC1L boundary element is abolished.

Identifier: FYPO:0005530
Synonyms: abolished protein localisation to chromatin at boundary element IRC1L during vegetative growth; abolished protein localization to centromeric boundary element IRC1L; protein localization to chromatin at boundary element IRC1L during vegetative growth abolished
Parent terms: is a abnormal protein localization to chromatin during vegetative growth

Genes whose perturbation gives this phenotype (1):
- epe1 (Jmjc domain-containing protein Epe1): epe1delta (deletion, Chromatin immunoprecipitation experiment) PMID:25972440
